# FGFR3 -> STAT Signaling

Organism: Homo sapiens
Source: Enrichr library Elsevier Pathway Collection
Set type: genes taking part in a curated pathway
Resource: http://www.transgene.ru/disease-pathways/

Genes (14):
- FGF1 (fibroblast growth factor 1)
- FGF18 (fibroblast growth factor 18)
- FGF2 (fibroblast growth factor 2)
- FGF23 (fibroblast growth factor 23)
- FGF4 (fibroblast growth factor 4)
- FGF8 (fibroblast growth factor 8)
- FGF9 (fibroblast growth factor 9)
- FGFR3 (fibroblast growth factor receptor 3)
- JAK2 (Janus kinase 2)
- SH2B1 (SH2B adaptor protein 1)
- STAT1 (signal transducer and activator of transcription 1)
- STAT3 (signal transducer and activator of transcription 3)
- STAT5A (signal transducer and activator of transcription 5A)
- STAT5B (signal transducer and activator of transcription 5B)
